# response to cAMP

Organism: Homo sapiens
Source: Harmonizome dataset GO Biological Process Annotations 2025
Set type: biological process
Association: gene-biological process associations from curated gene annotations
Measurement: association by literature curation

Any process that results in a change in state or activity of a cell or an organism (in terms of movement, secretion, enzyme production, gene expression, etc.) as a result of a cAMP (cyclic AMP, adenosine 3',5'-cyclophosphate) stimulus. (Gene Ontology, GO_0051591)

Genes (43):
- AANAT (aralkylamine N-acetyltransferase)
- AHR (aryl hydrocarbon receptor)
- AKAP6 (A-kinase anchoring protein 6)
- AKAP7 (A-kinase anchoring protein 7)
- AKAP9 (A-kinase anchoring protein 9)
- AQP8 (aquaporin 8)
- AQP9 (aquaporin 9)
- CFTR (CF transmembrane conductance regulator)
- CITED1 (Cbp/p300 interacting transactivator with ED-rich tail 1)
- CRHBP (corticotropin releasing hormone binding protein)
- CRTC1 (CREB regulated transcription coactivator 1)
- CRTC2 (CREB regulated transcription coactivator 2)
- CRTC3 (CREB regulated transcription coactivator 3)
- DGKQ (diacylglycerol kinase theta)
- DMTN (dematin actin binding protein)
- DUOX1 (dual oxidase 1)
- DUOX2 (dual oxidase 2)
- EZR (ezrin)
- HCN1 (hyperpolarization activated cyclic nucleotide gated potassium channel 1)
- HCN2 (hyperpolarization activated cyclic nucleotide gated potassium and sodium channel 2)
- HCN3 (hyperpolarization activated cyclic nucleotide gated potassium channel 3)
- HCN4 (hyperpolarization activated cyclic nucleotide gated potassium channel 4)
- IGFBP5 (insulin like growth factor binding protein 5)
- INPP5K (inositol polyphosphate-5-phosphatase K)
- KCNE1 (potassium voltage-gated channel subfamily E regulatory subunit 1)
- KCNQ1 (potassium voltage-gated channel subfamily Q member 1)
- MINDY4 (MINDY lysine 48 deubiquitinase 4)
- NDUFS4 (NADH:ubiquinone oxidoreductase subunit S4)
- PDE2A (phosphodiesterase 2A)
- PDE4D (phosphodiesterase 4D)
- PRKD2 (protein kinase D2)
- RAP1A (RAP1A, member of RAS oncogene family)
- RAP1B (RAP1B, member of RAS oncogene family)
- RAPGEF1 (Rap guanine nucleotide exchange factor 1)
- RAPGEF2 (Rap guanine nucleotide exchange factor 2)
- RAPGEF3 (Rap guanine nucleotide exchange factor 3)
- SLC26A3 (solute carrier family 26 member 3)
- SLC26A6 (solute carrier family 26 member 6)
- SLC5A5 (solute carrier family 5 member 5)
- STAT1 (signal transducer and activator of transcription 1)
- VGF (VGF nerve growth factor inducible)
- WT1 (WT1 transcription factor)
- ZFP36L1 (ZFP36 like 1 zinc finger CCCH-type)

Link: http://amigo.geneontology.org/amigo/term/GO:0051591
